Organism: Mus musculus
Source: Enrichr library Allen Brain Atlas
Set type: genes expressed above or below the brain average in a brain structure
Resource: http://www.brain-map.org/

Up-regulated or higher (301):
Aanat Lgals3 Tyms Nrf1 Qtrt2 Znrf2 Chmp1a Rbms1 Engase Itpripl1 Zbtb1 Parp16 Chmp1b Glra4 Mrpl12 Ucp1 G6pc2 Lsm4 Gmpr Nsun5 ZNF804B Bbs7 Cxcl10 Col6a6 Rab2b
Cpne1 Cyp7a1 Gpr157 Camsap1 Eif5b Dnmt3a Acr Dusp28 Itgax Bfar Alms1 Spint4 Wdr5b Acly Dcaf15 Homer3 Mc4r Syt3 Lrsam1 Klhl24 Cisd2 Slc11a2 S100a10 Tbc1d16 Ghrh
Sgcd Ehmt2 Ankfn1 Trim33 Tigd4 Pglyrp2 Ubr1 Rps6ka6 Bcam Ebf4 Prss37 Nccrp1 Cfap52 Vsig10l Cbfb Galnt12 Nod1 Mvk Cblif Stk32b Elovl2 Khk Edn3 Cdc34 Adamts3
Rpap1 Dcn Popdc3 Krt28 Lss Bpifb6 Zfp1 Mrpl10 Pram1 Slc13a2 C9ORF173 ZNF444 Pcyox1l Lrriq3 Glb1l Tbck Gtf3c5 Hars1 Cda Naaladl1 Adam7 Acrbp Adora3 Htr3a Lsm3
TP53BP2 Myc Tapt1 Samd3 Aen Dnajc25 Itpr3 Cd79b Msto1 Slc27a4 Trex2 C11ORF73 C11ORF53 Rpp21 Dctd Fam169a Tm2d1 Fam89b Cavin1 Il7 Mrps21 Anxa2 Smo Eda2r Wdfy4
Snx8 Calcb Ghsr Ugp2 Mettl14 Zdhhc6 Pilrb1 Rnaseh2a Wnt2b Mrc1 Ttk Stbd1 Tnni1 Aste1 Pnpla2 Gpx2 Slc9d1 Lats1 Tmem43 Pax8 Rin2 Prelid3b Urb2 Shisal2b Nipal1
Dcun1d4 Slc15a5 KIAA0430 Cbr1 Tgif2lx1 P2ry2 Blmh Cnn1 Fance Bckdk Tfb1m Dhx34 Mrps22 Exd1 Scaper Mcc Cops5 Cabp2 Caskin2 Cdx2 Atic Vac14 Syk Smpx Alkbh4
Hoxc10 Lat2 Ceacam19 Atp4b Hebp2 Cd151 Pilra Mfsd1 Hal Pms1 Klrg2 C10ORF2 Letmd1 Rhoj ZNF559-ZNF177 Prdm4 Rgs19 Rtkn2 C16ORF54 Cast Snx20 Tsc22d4 Msn Asb6 Setbp1
Slbp Tmprss5 Nfe2l2 Idua Smad6 Reep4 Utp6 Syt15 Sowahd Tagln2 LOC390937 Sgca Tyw2 HLA-A Or13g1 Syt4 Hmgxb3 Cdcp2 Gsdmd Btnl9 CMTM2 Pdilt Usp48 Ube2l6 Mrpl39
Pak2 Fgf21 Mall C10ORF76 Gja3 Senp8 Rfk P2rx3 Zfp37 ZNF519 Abhd11 Bhmt2 Spata9 Axin1 Lipe Col14a1 Marveld2 Rrp12 Apoa4 Trim72 Dlx1 Sit1 Als2cl Synrg Map3k11
Slc44a3 Plekha3 Isg15 Msh2 Septin14 Tacr2 Ankrd49 Il18bp TAS2R1 Agps Anxa4 Zfp511 Vwa2 Tmem231 Acsm5 Tirap Galr2 Phf6 Mrpl20 Fbxo5 Gpr149 Utf1 Sytl5 Mrgprd Cdkl4
Zfp661 Krt13 Eif4b Sdf2 Gpr137 Lmo2 Vsx1 Cdk2ap1 Pam16 Pkp1 Gem Pik3cg Pex14 Nt5c1b Kash5 Drc3 Tmed1 Thada Fam199x Pfdn2 Adam9 Cdc5l Myo1a Pstpip2 Magohb
Gne

Down-regulated or lower (300):
Mmp8 Hif3a Or9a2 Lefty2 Kcnk15 Piwil4 Cpxm2 Nr2f2 Ifitm5 Grm6 Galc Mdm4 Cnpy4 Vgll2 Clp1 Mtfr1 Krt34 CYP4F12 Slc15a3 Ptgis Sidt2 Plagl1 Gtpbp10 Dntt Psmg3
Tmprss4 Casp7 Nlrp2 Mtrf1l Snx15 Oxgr1 Or4d6 Ltbp1 Rad9b Atpsckmt Ednrb Snai3 Acox1 Ncoa3 Lrch2 Spata2 Ccn5 Rfwd3 Dpep2 Uchl5 Snx33 Cdc6 Fam20a Lims2 C11ORF88
Adam21 LOC102723899 Ttc8 Banf2 Or51i2 Rnase12 Sema4c Zdhhc23 Lrrc8b Septin12 Dolk Ppie Mmp20 Ces4a Ftsj3 Chst3 Naa30 C5ORF46 Sqor Polr2d Zfpl1 KRTAP13-2 Rnase9 Dnajc4 Rln1
Rpgr C6ORF120 Krt40 Slc23a1 Xrra1 Fbxo4 Tprkb Ccdc117 Cd209b Tssc4 Adamts10 Arfgap2 Slc6a19 Trim8 Dctpp1 Tsku Zkscan17 Shisa2 Slc5a9 Adamts15 Tfap2d Pdcd1 Cenpp Cyp11a1 Ugt2a2
Rem1 Ero1a Or4b1 Sergef Ankk1 COMMD3-BMI1 As3mt Adcy6 Nr2f1 Tmem237 Ywhae Krt24 CYP4A22 Fcsk Il17re Slc1a3 Tmem236 Anapc16 Gstk1 Adnp2 Ppp1r42 Cfi Syt6 Eya2 Efcab5
Rad51c Agbl5 Fxyd1 Cyld Csf2ra Rtl6 Gda Spmap2l Rab33a Pf4 Chrac1 Mis12 Ythdf3 Dnaaf4 Flvcr1 Zc3h10 Tgfb1 Micos10 Fndc8 Il5 Yju2 Sult1c2 Tril Ucma Xylt2
Spg21 Hdac4 Bach2 Zcwpw1 Tmem212 Unc5d Trip11 Tab2 Arl6ip5 Armc10 C9ORF152 Srfbp1 Gpx8 Gsg1 C17ORF98 Rdh5 Ly6g6c Ss18 Pdx1 Ccnyl1 Myom3 Gpat2 Eif3l Magt1 Sh2d7
Sh3kbp1 Setx Kbtbd2 Thsd1 Apip Tmem168 Tecrl Tubgcp5 Pabpc4l Samd11 Mad2l2 Selenov Nhlh2 Awat1 Bcl9 Sphk2 Lrrc3b Whr1 Ptger3 Ilk Smad2 Zfp551 Slco2a1 Lamb1 Dnm2
Smc4 Ccbe1 Ovca2 Large2 Garin1b Hacl2 Nfkbil1 Otud6a Smarcc2 Prss57 Vrk1 ZNF644 Ext2 Btbd7 Ugt2b5 Lix1 Fgf3 Adgrd1 Ccdc154 Ereg C17ORF67 Ucn3 C1ORF54 Ift38 Sack1c
MRGPRX4 Plk5 Ano1 Ptges2 Nxt2 Stk38 Marchf1 Tbc1d20 Gna12 SLCO6A1 Cul1 Ccdc138 Upk3a Cyyr1 Pprc1 Eps8l2 Dipk1c Sar1a Lcn10 Pnpla1 Umod Rhbdl1 Scgb3a2 Prss33 Mmp12
Sh3gl3 Acp3 Ppp1r11 B3gat2 Uap1l1 Zpld1 UGT1A4 Ddx31 Tafa2 Fmnl3 Epor Slc26a7 Bmp2 Hephl1 Trappc9 Mthfs Grip1 Cstf3 Agmo Magee2 LOC100129924 Eef1g Chrm5 Tram1 Ctsf
Slc12a7 Slc39a1 C12ORF73 Cnga2 AKR1C4 Ubxn10 Cldn8 Troap Vax1 Fshr Ptprn2 Tec Arhgap42 Parp8 Utp23 Pcdhga7 Klrg1 Slc46a2 Ccdc28a Prnd Rbbp7 Prrc1 Jph2 Smox Med6

Set: r7 portion of ambiguous motor nucleus
